regulation of locomotor rhythm (GO:1904059)
Drosophila melanogaster, FlyEnrichr library GO Biological Process GeneRIF Predicted zscore

Set type: genes predicted for the term from their co-expression with genes already linked to it

Genes (20):
AGO1 babo CHES-1-like DIP2 disp Fak fs(1)h g Gprk2 Hcs l(2)gd1 Lrrk Mkk4 Pak pum S6kII Sik3 Snap24 spen wdb
